# RKO

Organism: Homo sapiens
Source: Harmonizome dataset GDSC Cell Line Gene Expression Profiles
Set type: cell line
Association: gene-cell line associations by differential expression of gene across cell lines
Measurement: gene expression by microarray

High expression (235):
TEX10, CDK9, LAIR2, ST6GALNAC4, TOR1A, TGS1, ZNF189, ENTPD7, MAPKAP1, REXO4, TOR1B, ASNSD1, SPSB1, ZFP37, THAP1, EFL1, NCS1, SCAF8, SETX, GCC1, BCL10, RRS1, RBM15B, MAP1LC3C, RABGEF1,
ZNF16, SPHK1, ZNF281, RBM19, FASTKD5, PPP1R15A, CNOT4, ASB6, MRM3, PRDM4, JMJD1C, RBBP6, ADNP, MRPS2, NOCT, ABL2, RNF6, YTHDF3, SDAD1, RTF1, DYRK3, KRR1, APC, PI4K2A, SERPINB8,
GEM, TRIM32, RRN3, STK4, FEZ2, ZNF394, SMURF2, ZEB1, YTHDF2, CD68, DDX28, WDR37, ABCF2, OXSM, ADNP2, NXT1, TOMM34, NOL8, FXN, FASTKD2, NAV3, LIPT1, ZSCAN32, ITPR3, B4GALT6,
CBLL1, ZNF432, RBM48, THG1L, UFL1, RIOK2, GLRX, OPLAH, TRRAP, SSR3, CLP1, ZNF140, CAMTA2, ZNF7, TSPYL1, PHLDA1, ABT1, SMNDC1, SLC25A32, SMTN, SBNO1, NDUFAF1, FBXW2, IMPA1, GABPB2,
CRY1, ZBTB43, SCARF1, PALB2, UBIAD1, FKTN, SLC61A1, ZFP69B, RNF20, MAD2L1BP, SPRED2, GNPDA1, RBM3, TTN, MGAT2, ZNF518A, SEC16A, DPM2, HSD17B1, ZKSCAN5, ELK4, ZNF623, MARCHF8, ZFX, FKBP15,
RPP38, UTP3, POP1, DRAP1, DCTD, NABP1, YARS2, GTPBP4, PROCR, SNX16, DEDD, RNF139, RIPK2, TOPORS, GAR1, MTPAP, ARHGAP22, MAP1LC3B, RBPJ, MTDH, SERPINE1, TERF1, TIMM23, FUBP3, MED7,
DAPK3, TMEM38B, MRPL15, KCTD5, DNTTIP2, UAP1, PUF60, GFER, ERCC1, HSPA14, SUPV3L1, ZNF329, HSPA9, WDR43, CLPB, RIC8A, EXOSC4, CBLB, ZNF175, RIPK1, ZNF222, CAPRIN2, PAPPA2, PUS3, TBC1D13,
THRAP3, RRP8, INPP5E, CUL1, POP7, ERCC8, TLCD3A, CDK17, ZNF593, DDX31, FBXO28, TAF2, MAST4, FOXN1, CCNJ, CEBPG, HGF, NUDC, SH2B3, SLC38A1, POLR3F, CDCA4, EGR3, SIRT1, ASGR1,
VAC14, CORO2B, CD2BP2, KLHL26, IL27RA, CTNNB1, ZC3H14, NIT1, ECPAS, VPS28, NRBF2, THTPA, G0S2, M6PR, VPS13B, ZYX, IAPP, EIF2B2, HSPA13, NBN, STAM, LTBP2, PPP1R8, EIF5A, DCLRE1A,
GRPEL1, EMC6, IFRD2, FPGS, FOXN2, DUSP11, TMEM185B, DCAF13, IVD, MON1B

Low expression (335):
QKI, ZNF304, NNT, POM121, SLC7A8, ARL4D, SYTL2, GPR176, MLF1, MEIS1, ZNF274, GP6, MAN2A1, TUG1, APOE, ELAVL2, FNBP1, DHRS3, PPP3CC, CAMKK2, RRH, RAB31, SELENOP, RFPL3S, TPSAB1,
F13A1, CTSS, MAF, MYH10, CXADR, NCOR1, TTC13, NOVA1, HDAC6, MTCH1, ENPP2, RHOH, WWC3, SPARCL1, RTL8C, SMAD5-AS1, TUBD1, LUZP4, PTGDS, SCYL3, GPRASP3, CYP2B6, SLC43A3, UNC93A, TOX,
MSN, EGLN3, MYBL2, JAK3, MFAP5, SRD5A1, TAF9B, FADS1, NBEA, CCL11, ZNF134, XAF1, DHRS1, FAM153A, CABYR, SPEG, MLH1, RDX, PMEL, FPR1, DNAJC15, SPO11, FBXO2, VN1R1, HIF3A,
ASMT, DIRAS2, ZNF287, TRIOBP, FAM135A, OPRK1, MTERF1, AKAP6, AREG, CTRC, ATP6V0E2, TDRD12, HSD11B1, HHEX, KHDC4, DNAI2, BRINP2, CCL5, NHLH1, ANKRD6, PMEPA1, TNFSF10, SMAD3, FOXO4, RYR1,
PTPRJ, EPYC, SPPL2B, IRX4, TP63, IQCH, POU3F1, TRPM1, WDTC1, SEC63, CYP2C9, CYP1A2, TAOK1, MARK1, SPART, MTNR1B, KCNMB1, FSTL1, FANCL, WNT7A, CHRM5, PLA2G1B, EPB41L4A, RPRM, HLTF,
LCMT2, TRAPPC6A, CSN2, MYLK, VLDLR, MAOB, MYF6, TMPRSS3, GP1BA, ATRNL1, PVRIG, CD86, TFPT, COL4A2, PRND, SYT1, RGS17, TARDBP, RNASEL, FBXL2, CA5A, ADAM19, LRRC15, HARS2, ZNF512B,
TNFRSF1B, HIBCH, NEFM, NUCKS1, SUN2, SCG2, SPIN2A, KCND3, COG4, PTTG3P, IRF9, APOA1, PLA2G4C, PGAP3, FBXO17, ELOVL5, PLD1, ZBTB10, CPLX2, OSMR, PTGIS, ITGB6, GCNT4, CD28, CRYBG2,
DDX25, BGN, DUSP21, MC3R, ACTN3, L1CAM, GPR17, CMAHP, H3C11, PXMP2, CCL2, SCG3, SRD5A3, GUCY1B1, G6PC2, USP29, ADH1A, NCF4, EVL, PDE6B, GPR162, PRKAA2, AKR1C1, AKR1C2, CNGB1,
TREX1, ADGRG1, TNNT3, CLGN, ZXDB, IFNA7, ROR1, RIN2, PPFIA4, SERPINF1, MAPT, LUM, ZEB2, CDH8, SMR3A, GABRA6, SLC25A30, DHX58, SPTBN4, ARHGAP6, KRT14, KLF15, ABCC2, TMEM140, ANK3,
SERPINA10, PIN4, DDC, BNIP3, TXNRD2, ACRV1, LCE2B, GALC, IL2RB, DROSHA, LOC400655, IFNA1, SIGLEC8, SHH, SLC26A10P, CHD2, WT1, PRKCH, SOX3, DDR2, MOBP, STAR, ELL3, CSF2RA, CRYBA1,
GKN1, HTR2B, CCDC121, GDAP1L1, NXPE4, TIMP2, RRAGD, CELSR3, ARHGAP4, PSD3, PLLP, NLRP1, GRB14, ADGRL3, EPM2AIP1, COMMD1, CCN5, LHFPL6, LPO, EPHB3, GPER1, F7, HNRNPH1, PDLIM4, CA4,
CYTH1, RS1, MYBPC1, KIF24, DPP4, SCRN1, SYNM, DVL3, LYL1, GFI1B, ST3GAL5, NR3C1, GSDME, H3C12, GATA3, SLAMF1, CDC50B, PRUNE2, ADRB1, CYP26A1, SAGE1, CHODL, CLIC3, KIAA0087, CDHR2,
FKBP5, SHISAL1, GBP2, HOXD11, CYP4F2, GNRHR, H2BC11, DBP, SORL1, CHFR, PCDH17, EPM2A, ADAM18, CDH12, SELE, LRP2BP, SAG, LPCAT4, MAST1, SMARCA1, TCEA2, SUSD4, PKP1, C4BPB, ZBTB16,
HTR1B, LRRC32, TKTL1, OXTR, IFNA21, ADD3, STK32B, NDUFC2, NDRG2, ANGPT1
